SCARNA11 (Homo sapiens): relations recorded in curated interaction databases

SCARNA11 interacts with RIGI (BioGRID) [PMID 32513696].